ZNF646 (zinc finger protein 646)
Homo sapiens, ChEA3 tissue library, upper GI

Content: genes co-expressed with the factor in samples of this tissue

Co-expressed genes (300):
RAPGEF1, CS, TTC7A, SPINDOC, RAVER1, DOK7, POLR2A, TGIF2-RAB5IF, LAMA5, KRT8P33, NHSL3, EIF4G1, MYO1E, EPB41L1, RAI1, ILRUN, PRRC2B, ARHGEF11, BIVM-ERCC5, TMCO4, NUDT4B, NUDT4P2, MTSS2, SMG5, CNOT1,
NUP188, TUBB4B, FAM120A, ATP2A2, PRKDC, CLDN9, CRLF1, U2AF2, IRAK1, CTB-52I2.4, FASN, RPS6KA4, TDRD7, DLST, HMGB1P10, FAM53A, KCNJ5-AS1, MICALL1, EIF3C, NDST1, TP53TG5, CELSR2, PHF19, NDC1, SRCAP,
UBQLN1, TSSK5P, TMX2P1, GANAB, NDUFS1, HDGF, RP11-343C2.11, CENPB, ACTN4, KDM2A, ZC3H7B, HYOU1, SLC7A1, ZNF768, RANGAP1, SSRP1, EIF3B, HSPE1-MOB4, KIF1C, HCFC1, ITGB4, RPL7P58, USP5, TPX2, CCT3,
DIAPH1, SENP3, IQGAP1, NUP210, MYBBP1A, CAPRIN1, CAPN1, CSE1L, RP11-262H14.5, CCDC71, PKM, RP11-274B21.4, PPAN-P2RY11, RP11-22B23.1, CCAR2, EIF4G2, PRRC2A, PRPS1P2, MSN, TSSK6, ADAR, METTL24, ACLY, HSFX1, ARTN,
RP11-598P20.3, PKDREJ, DNAJC5, ARFGEF2, PCNX3, PXN, PLEC, NSMF, SPR, G6PD, PRPF8, NAA50, ANKRD52, SF3B3, IFITM9P, ATP5F1B, AC090945.1, ICMT, VOPP1, SECTM1, FAM199X, VAV2, ATP1A1, PLXNA1, FERMT1,
ALG1L6P, PACSIN3, USH1G, BAIAP2, IL4R, AP2B1, RP11-651P23.4, SETD1A, COL17A1, LMNB1, MFN2, SCD, CLEC2L, YBX1, RPSAP27, MMP14, CDH3, MYH9, TPD52L2, BLTP2, RP1-138B7.4, VARS1, IARS2, RUSF1, EEF2,
PCNPP1, WNT3A, ITGA6, ANXA2P1, VAX2, TRRAP, YWHAG, DDX12P, SEC16A, HELZ2, TIGD3, AMBRA1, NACC1, IQCJ-SCHIP1, CDK16, TBC1D9B, AHCY, GPR75, ELFN2, PSKH1, PDIA3, LGI3, SLC38A12, SRC, EGFR,
RCC2, SACK1H, ULBP3, SSTR5, SH2D5, ZNF572, EIF4H, HOXD11, MTOR, HMX1, RP11-62J1.3, RP11-182N22.7, GJA3, CDC25B, KLK6, HDLBP, LRPPRC, CCNYL1, GEMIN8P4, RXRA, SLC39A1, IGLV5-52, GTF2IP4, DCTN1, FKBP8,
ICE1, USP18, ISY1-RAB43, CHD4, RP4-730K3.3, P4HB, NET1, RORC, XRCC6P2, UBQLN4P1, ACTR2, RP11-61N20.3, EIF5A, AARS1, FIBCD1, UTP4, TLX1, RP11-529F4.1, APH1A, AGRN, RP11-500M8.7, PFDN6, RP11-603B24.2, MYOF, CTIF,
AEN, RP11-989E6.13, SRP9P1, CNOT6LP1, MYBL2, RFWD3, SEPTIN9, LGALS3BP, PLK1, HOXC9, POM121, STEAP3, ARF3, LMNB2, GARS1, NYAP1, MMS19, PTPRF, NEK2P4, UGT1A3, SLC9A3P2, CCT5, MCM7, RPL9P29, FAM201B,
BRD1, TVP23C-CDRT4, GINS1, FEN1, KLK14, FBXW5, C1QL4, SENP3-EIF4A1, DGKZ, TMEM250, XPOT, KRT9, SLC49A4, ALX4, TAOK2, RP5-961K14.1, LMTK2, DYNC1H1, CAPN2, SLC25A5P5, LHX3, CRYBB2, ALDOA, NDOR1, DUSP5P1,
UGT1A6, FDXR, PADI3, GOT2, NECAB2, GABRD, ATRN, SSU72L5, BNC1, SCRIB, MTX1LP, ACACA, TEKTIP1, PTPN11, RPTOR, KIRREL1, PSPHP1, HOXD13, PLS3, HTATIP2, BAZ1B, INHA, DHTKD1, CELSR1, ITGA2B
